# Grade I Meningioma

Organism: Homo sapiens
Source: DisGeNET, all sources
Class: Neoplastic Process

Score below 0.1, mostly text-mined (7):
AQP4 MKI67 TERT TP53 TTR MIB1 BRIP1

UMLS: C1512260
